Disease: Zollinger-Ellison syndrome
Species: Rattus norvegicus
Database: Alliance of Genome Resources disease annotations
Description: A syndrome that is characterized by the development of a one or more tumors (gastrinoma) in the pancreas, duodenum, or both that secrete excessive levels of gastrin, a hormone that stimulates production of acid by the stomach.
Identifier: DOID:0050782
Parent terms: is a peptic ulcer disease; is a stomach disease; is a Paraneoplastic Endocrine Syndromes; is a Gastrointestinal Neoplasms
Evidence codes: IEA electronic annotation

Associated genes (3):
- Alb (albumin): marker via orthology, IEA based on ALB (Hsa)
- Egf (epidermal growth factor): implicated via orthology, IEA based on EGF (Hsa)
- Igf1r (insulin-like growth factor 1 receptor): marker via orthology, IEA based on IGF1R (Hsa)
